GO0010828 positive regulation of glucose transport
Homo sapiens, miEAA, miRWalk GO mature

microRNAs (22):
- hsa-miR-335-5p
- hsa-miR-31-5p
- hsa-miR-34c-5p
- hsa-miR-130a-3p
- hsa-miR-199a-3p
- hsa-miR-1303
- hsa-miR-206
- hsa-miR-449b-5p
- hsa-miR-320a-3p
- hsa-miR-98-5p
- hsa-miR-562
- hsa-miR-30a-5p
- hsa-miR-34a-5p
- hsa-miR-34b-5p
- hsa-miR-23b-3p
- hsa-miR-9-5p
- hsa-miR-340-5p
- hsa-miR-26b-5p
- hsa-miR-1-3p
- hsa-miR-133b
- hsa-miR-34b-3p
- hsa-miR-449a
